Organism: Homo sapiens
Source: miEAA, miRWalk GO mature

microRNAs (144):
hsa-let-7a-5p, hsa-let-7b-5p, hsa-let-7d-5p, hsa-let-7e-5p, hsa-miR-1-3p, hsa-miR-100-5p, hsa-miR-101-3p, hsa-miR-103a-3p, hsa-mir-106a, hsa-miR-106a-5p, hsa-mir-106b, hsa-miR-106b-3p, hsa-miR-106b-5p, hsa-miR-107, hsa-miR-10a-5p, hsa-miR-10b-5p, hsa-miR-122-5p, hsa-miR-1226-3p, hsa-miR-1229-3p, hsa-miR-124-3p, hsa-miR-125b-5p, hsa-miR-126-3p, hsa-miR-126-5p, hsa-miR-128-3p, hsa-miR-130b-3p,
hsa-miR-130b-5p, hsa-miR-133b, hsa-miR-136-5p, hsa-miR-141-3p, hsa-miR-143-3p, hsa-miR-144-3p, hsa-miR-145-5p, hsa-miR-148a-3p, hsa-miR-148b-3p, hsa-miR-149-5p, hsa-miR-150-5p, hsa-miR-153-3p, hsa-miR-155-5p, hsa-miR-15a-5p, hsa-miR-15b-5p, hsa-miR-16-5p, hsa-miR-17-5p, hsa-miR-181a-5p, hsa-miR-181b-5p, hsa-miR-181c-5p, hsa-miR-181d-5p, hsa-miR-182-5p, hsa-miR-183-5p, hsa-miR-185-5p, hsa-miR-186-5p,
hsa-miR-18a-5p, hsa-miR-192-5p, hsa-miR-193b-3p, hsa-miR-194-5p, hsa-miR-195-5p, hsa-miR-196a-5p, hsa-miR-196b-5p, hsa-miR-197-3p, hsa-miR-19a-3p, hsa-miR-19b-3p, hsa-miR-200a-3p, hsa-miR-200b-3p, hsa-miR-200c-3p, hsa-miR-203a-3p, hsa-miR-204-5p, hsa-miR-20a-5p, hsa-miR-21-5p, hsa-miR-214-3p, hsa-miR-215-5p, hsa-miR-216a-5p, hsa-miR-217-5p, hsa-miR-218-5p, hsa-miR-22-3p, hsa-miR-221-3p, hsa-miR-222-3p,
hsa-miR-23a-3p, hsa-miR-23b-3p, hsa-miR-24-2-5p, hsa-miR-24-3p, hsa-miR-25-3p, hsa-miR-26a-5p, hsa-miR-26b-5p, hsa-miR-27a-3p, hsa-miR-27b-3p, hsa-miR-296-3p, hsa-miR-296-5p, hsa-miR-29a-3p, hsa-miR-29b-3p, hsa-miR-29c-3p, hsa-miR-30a-5p, hsa-miR-30c-5p, hsa-mir-31, hsa-miR-31-5p, hsa-miR-32-5p, hsa-miR-320a-3p, hsa-miR-324-3p, hsa-miR-324-5p, hsa-miR-331-3p, hsa-miR-335-5p, hsa-miR-33a-5p,
hsa-miR-340-3p, hsa-miR-346, hsa-miR-34a-5p, hsa-miR-34b-3p, hsa-miR-34b-5p, hsa-miR-34c-5p, hsa-miR-365a-3p, hsa-miR-375-3p, hsa-miR-3928-3p, hsa-miR-421, hsa-miR-423-3p, hsa-miR-423-5p, hsa-miR-425-5p, hsa-miR-429, hsa-miR-449a, hsa-miR-450a-5p, hsa-miR-451a, hsa-miR-484, hsa-miR-494-3p, hsa-miR-503-5p, hsa-miR-505-3p, hsa-miR-505-5p, hsa-miR-519a-3p, hsa-miR-519c-3p, hsa-miR-519d-3p,
hsa-miR-615-3p, hsa-miR-630, hsa-miR-652-3p, hsa-miR-7-5p, hsa-miR-744-5p, hsa-miR-769-5p, hsa-miR-877-3p, hsa-miR-877-5p, hsa-miR-9-5p, hsa-miR-92a-3p, hsa-miR-92b-3p, hsa-miR-93-3p, hsa-miR-93-5p, hsa-miR-935, hsa-miR-940, hsa-miR-941, hsa-miR-96-5p, hsa-miR-98-5p, hsa-miR-99b-3p

microRNA set: GO0006470 protein dephosphorylation
